Organism: Saccharomyces cerevisiae S288C
Source: Alliance of Genome Resources disease annotations
Evidence codes: IEA electronic annotation

Associated genes (2):
- VPS73 (putative sugar transporter): implicated via orthology, IEA based on Slc2a1 (Mmu); IEA based on SLC2A1 (Hsa)
- VVS1 (Vvs1p): implicated via orthology, IEA based on SLC2A1 (Hsa); IEA based on Slc2a1 (Mmu)

Disease: glucose transporter type 1 deficiency syndrome 1
A glucose transporter type 1 deficiency syndrome characterized by infantile-onset epileptic encephalopathy associated with delayed development, acquired microcephaly, and complex movement disorders.
Identifier: DOID:0070561
Synonyms: classic glucose transporter type 1 deficiency syndrome; classic GLUT1 deficiency syndrome; classic GLUT1-DS; De Vivo disease; Encephalopathy Due To Glut1 Deficiency; GLUT1 deficiency syndrome 1
Parent terms: is a glucose transporter type 1 deficiency syndrome
